cyproterone
Homo sapiens, DSigDB

Evidence: ChEMBL activity

Targets (5):
- CYP3A4 (cytochrome P450 family 3 subfamily A member 4)
- CYP2C9 (cytochrome P450 family 2 subfamily C member 9)
- CYP1A2 (cytochrome P450 family 1 subfamily A member 2)
- CYP2C19 (cytochrome P450 family 2 subfamily C member 19)
- CYP2D6 (cytochrome P450 family 2 subfamily D member 6 (gene/pseudogene))
